Organism: Homo sapiens
Source: Harmonizome dataset HPO Gene-Disease Associations
Set type: phenotype
Association: gene-phenotype associations by mapping disease genes to disease phenotypes
Measurement: association by data aggregation

Genes (129):
- AAAS (aladin WD repeat nucleoporin)
- ACTG2 (actin gamma 2, smooth muscle)
- AHI1 (Abelson helper integration site 1)
- ARL13B (ARF like GTPase 13B)
- ARL6 (ARF like GTPase 6)
- ARVCF (ARVCF delta catenin family member)
- ARX (aristaless related homeobox)
- ASCL1 (achaete-scute family bHLH transcription factor 1)
- ATP7A (ATPase copper transporting alpha)
- ATRX (ATRX chromatin remodeler)
- ATXN3 (ataxin 3)
- B3GALT6 (beta-1,3-galactosyltransferase 6)
- B9D1 (B9 domain containing 1)
- BBS1 (Bardet-Biedl syndrome 1)
- BBS10 (Bardet-Biedl syndrome 10)
- BBS12 (Bardet-Biedl syndrome 12)
- BBS2 (Bardet-Biedl syndrome 2)
- BBS4 (Bardet-Biedl syndrome 4)
- BBS5 (Bardet-Biedl syndrome 5)
- BBS7 (Bardet-Biedl syndrome 7)
- BBS9 (Bardet-Biedl syndrome 9)
- BDNF (brain derived neurotrophic factor)
- BRAT1 (BRCA1 associated ATM activator 1)
- BRCA2 (BRCA2 DNA repair associated)
- BRIP1 (BRCA1 interacting DNA helicase 1)
- CAV1 (caveolin 1)
- CC2D2A (coiled-coil and C2 domain containing 2A)
- CCT5 (chaperonin containing TCP1 subunit 5)
- CDKL5 (cyclin dependent kinase like 5)
- CEP290 (centrosomal protein 290)
- CEP41 (centrosomal protein 41)
- CISD2 (CDGSH iron sulfur domain 2)
- COMT (catechol-O-methyltransferase)
- CPLANE1 (ciliogenesis and planar polarity effector complex subunit 1)
- CREBBP (CREB binding lysine acetyltransferase)
- CSPP1 (centrosome and spindle pole associated protein 1)
- CYP11B2 (cytochrome P450 family 11 subfamily B member 2)
- DBH (dopamine beta-hydroxylase)
- DDX59 (DEAD-box helicase 59)
- DHCR7 (7-dehydrocholesterol reductase)
- ECE1 (endothelin converting enzyme 1)
- EDN3 (endothelin 3)
- EDNRB (endothelin receptor type B)
- ELP1 (elongator acetyltransferase complex subunit 1)
- ERCC4 (ERCC excision repair 4, endonuclease catalytic subunit)
- FANCA (FA complementation group A)
- FANCB (FA complementation group B)
- FANCC (FA complementation group C)
- FANCD2 (FA complementation group D2)
- FANCE (FA complementation group E)
- FANCF (FA complementation group F)
- FANCG (FA complementation group G)
- FANCI (FA complementation group I)
- FANCL (FA complementation group L)
- FANCM (FA complementation group M)
- FMR1 (fragile X messenger ribonucleoprotein 1)
- FOXF1 (forkhead box F1)
- FOXG1 (forkhead box G1)
- GATA1 (GATA binding protein 1)
- GDNF (glial cell derived neurotrophic factor)
- GJB2 (gap junction protein beta 2)
- GJB6 (gap junction protein beta 6)
- GLA (galactosidase alpha)
- GLI3 (GLI family zinc finger 3)
- GMPPA (GDP-mannose pyrophosphorylase A)
- GP1BB (glycoprotein Ib platelet subunit beta)
- HEXB (hexosaminidase subunit beta)
- HIRA (histone cell cycle regulator)
- IFT27 (intraflagellar transport 27)
- INPP5E (inositol polyphosphate-5-phosphatase E)
- KIF7 (kinesin family member 7)
- KIFBP (kinesin family binding protein)
- KIT (KIT proto-oncogene, receptor tyrosine kinase)
- L1CAM (L1 cell adhesion molecule)
- LIFR (LIF receptor subunit alpha)
- LMNB1 (lamin B1)
- LZTFL1 (leucine zipper transcription factor like 1)
- MBTPS2 (membrane bound transcription factor peptidase, site 2)
- MECP2 (methyl-CpG binding protein 2)
- MITF (melanocyte inducing transcription factor)
- MKKS (MKKS centrosomal shuttling protein)
- MKS1 (MKS transition zone complex subunit 1)
- NAA10 (N-alpha-acetyltransferase 10, NatA catalytic subunit)
- NME1 (NME/NM23 nucleoside diphosphate kinase 1)
- NPHP1 (nephrocystin 1)
- NRTN (neurturin)
- NTNG1 (netrin G1)
- NTRK1 (neurotrophic receptor tyrosine kinase 1)
- OFD1 (OFD1 centriole and centriolar satellite protein)
- PALB2 (partner and localizer of BRCA2)
- PAX3 (paired box 3)
- PDE6D (phosphodiesterase 6D)
- PHOX2B (paired like homeobox 2B)
- PIGV (phosphatidylinositol glycan anchor biosynthesis class V)
- PRNP (prion protein (Kanno blood group))
- RAD51C (RAD51 paralog C)
- RET (ret proto-oncogene)
- RMRP (RNA component of mitochondrial RNA processing endoribonuclease)
- RPGRIP1L (RPGRIP1 like)
- SALL4 (spalt like transcription factor 4)
- SCN11A (sodium voltage-gated channel alpha subunit 11)
- SF3B4 (splicing factor 3b subunit 4)
- SLC52A2 (solute carrier family 52 member 2)
- SLC52A3 (solute carrier family 52 member 3)
- SLC6A2 (solute carrier family 6 member 2)
- SLC6A8 (solute carrier family 6 member 8)
- SLX4 (SLX4 structure-specific endonuclease subunit)
- SNAI2 (snail family transcriptional repressor 2)
- SNCA (synuclein alpha)
- SOX10 (SRY-box transcription factor 10)
- TBX1 (T-box transcription factor 1)
- TCTN1 (tectonic family member 1)
- TCTN2 (tectonic family member 2)
- TCTN3 (tectonic family member 3)
- TMEM138 (transmembrane protein 138)
- TMEM216 (transmembrane protein 216)
- TMEM231 (transmembrane protein 231)
- TMEM237 (transmembrane protein 237)
- TMEM67 (transmembrane protein 67)
- TRIM32 (tripartite motif containing 32)
- TSPYL1 (TSPY like 1)
- TTC8 (tetratricopeptide repeat domain 8)
- TTR (transthyretin)
- UFD1 (ubiquitin recognition factor in ER associated degradation 1)
- WDPCP (WD repeat containing planar cell polarity effector)
- WDR45 (WD repeat domain 45)
- WFS1 (wolframin ER transmembrane glycoprotein)
- ZEB2 (zinc finger E-box binding homeobox 2)
- ZNF423 (zinc finger protein 423)

Set: abnormality of the autonomic nervous system
An abnormality of the autonomic nervous system. (Human Phenotype Ontology, HP_0002270)
Link: http://compbio.charite.de/hpoweb/showterm?id=HP:0002270
